# mucinous cystadenocarcinoma

Organism: Xenopus tropicalis
Source: Alliance of Genome Resources disease annotations
Evidence codes: IEA electronic annotation

A cystadenocarcinoma that derives from epithelial cells originating in glandular tissue, with a capsulated structure and mucus-producing cells.

Associated genes (2):
- sgk1 (serum/glucocorticoid regulated kinase 1): marker via orthology, IEA based on SGK1 (Hsa)
- lhcgr (luteinizing hormone/choriogonadotropin receptor): marker via orthology, IEA based on LHCGR (Hsa)

Identifier: DOID:3603
Synonyms: mucinous cystadenocarcinomas; pseudomucinous cystadenocarcinoma
Parent terms: is a cystadenocarcinoma
